Nesomys audeberti: curated Gene Ontology annotations
Source: UniProt-GOA
Evidence codes: ISS sequence or structural similarity

mitochondrial inner membrane (cellular component, GO:0005743)
- MT-CYB (Cytochrome b): located in, ISS
